distal arthrogryposis type 3
Xenopus laevis, Alliance of Genome Resources disease annotations

A distal arthrogryposis characterized by distal arthrogryposis with short stature and cleft palate that has material basis in heterozygous mutation in the PIEZO2 gene on chromosome 18p11.22-p11.21.

Identifier: DOID:0111607
Synonyms: camptodactyly, cleft palate, and clubfoot; camptodactyly-cleft palate-clubfoot syndrome; DA3; distal arthrogryposis multiplex congenita, type 2a; distal arthrogryposis multiplex congenita, type IIa; Gordon syndrome
Parent terms: is a distal arthrogryposis; is a autosomal dominant disease; is a clubfoot; is a cleft palate; is a Congenital Hand Deformities
Evidence codes: IEA electronic annotation

Associated genes (2):
- piezo2.L (piezo-type mechanosensitive ion channel component 2 L homeolog): implicated via orthology, IEA based on PIEZO2 (Hsa)
- piezo2.S (piezo-type mechanosensitive ion channel component 2 S homeolog): implicated via orthology, IEA based on PIEZO2 (Hsa)
